trehalose metabolic process
Xenopus tropicalis, Gene Ontology annotations

The chemical reactions and pathways involving trehalose, a disaccharide that consists of two molecules of glucose and is isomeric with sucrose.

Identifier: GO:0005991
Synonyms: mycose metabolic process; mycose metabolism; mykose metabolic process; mykose metabolism; trehalose metabolism
Parent terms: is a disaccharide metabolic process
Child terms with annotated genes: trehalose catabolic process (1)
Aspect: biological process
Evidence codes: IEA electronic annotation

Genes annotated directly (1):
- treh (trehalase): acts upstream of or within, IEA
